beta-adrenergic receptor activity
Sus scrofa, Gene Ontology annotations

Combining with epinephrine or norepinephrine to initiate a change in cell activity via activation of a G protein, with pharmacological characteristics of beta-adrenergic receptors; the activity involves transmitting the signal to the Gs alpha subunit of a heterotrimeric G protein.

Identifier: GO:0004939
Synonyms: beta adrenoceptor
Parent terms: is a adrenergic receptor activity
Child terms with annotated genes: beta1-adrenergic receptor activity (1); beta2-adrenergic receptor activity (2); beta3-adrenergic receptor activity (1)
Aspect: molecular function
Evidence codes: IEA electronic annotation; ISS sequence or structural similarity

Genes annotated directly (3):
- ADRB1 (adrenoceptor beta 1): enables, IEA
- ADRB2 (adrenoceptor beta 2): enables, IEA
- ADRB3 (adrenoceptor beta 3): enables, IEA; ISS

Further genes annotated to more specific terms (1):
- GPR88 (G protein-coupled receptor 88)
